KMS28BM (part 2 of 2)
Homo sapiens, Harmonizome dataset CCLE Cell Line Gene CNV Profiles

cell line derived from haematopoietic_and_lymphoid_tissue (Cancer Cell Line Encyclopedia)

Set type: cell line
Association: gene-cell line associations by copy number variation of gene across cell lines
Measurement: copy number variation by microarray

Low copy number, continued:
FAM138B, FNBP1L, SLC16A8, RDH12, BAIAP2L2, SYDE2, OGFRP1, TCF20, SLC5A4, LOC339666, LBP, USP33, SCFD1, XBP1, CCDC117, SCP2, NDUFA6, CTBS, CD302, RAB3GAP1, CCN1, LOC100507600, CLCA3P, CXCR4, DARS1,
COCH, UBE2U, MARCHF7, LHX8, LOC100507334, PDGFB, PRKACB, SCN9A, HMGXB4, MEI1, DCAF5, KCNH7, RNF220, SLC5A8, LINC00941, IPO8, C22orf31, MAX, ZNRF3-AS1, MPHOSPH9, LOC100507091, PITPNM2, MIR4708, MCHR1, SNORD21,
RPL5, SNORA66, FUT8-AS1, SACK1F, TIMP3, PVALB, GBP7, C1QTNF6, ZFP36L1, KCTD17, TMPRSS6, GTF2B, HSCB, MIR548J, GALNT5, DNM1L, AMER3, FAM168B, PLEKHB2, PKP2, CRYBA4, CRYBB1, ARHGEF4, CCDC141, CHEK2,
TMCC3, DCP1B, ERI3, PTBP2, LINC00940, RAVER2, CAPRIN2, MZT2A, MIR4784, AP4S1, LOC100507424, RHNO1, CACNA1C-AS1, TULP3, HEATR5A, NRIP2, LOC283440, ITFG2, FKBP4, MIR4534, SOX10, HECTD1, GLMN, MCM5, MARCO,
XIRP2, RASD2, PISD, DEPDC5, APOL6, RNU5D-1, RNU5E-1, DR1, NUDT4B, LOC100131564, HFM1, PICK1, MIR4439, FOXM1, ZFYVE26, MIR128-1, FBXO7, C22orf42, DDX11, ESR2, CRYBB2, LMNB1, NDUFA6-DT, LPAR3, LINC01555,
TMED5, GTF2H3, CCDC18, CLCA2, MCM6, LCT, SINHCAF, FLJ13224, SELENOF, DNAI3, SLC44A3, NYAP2, SCAF11, RNU12, ATP5MGL, CYB5R3, A4GALT, CCDC148-AS1, DENND5B-AS1, SBNO1, DIPK1A, AMN1, ETFBKMT, BARHL2, C1orf185,
CCDC196, PLEKHG3, BBOF1, ALDH6A1, EEF1DP3, INTS13, ADGRL4, GBP5, CACNG2, GBP2, GBP1, RHBDD1, NR1H4, RBMXL1, PKN2, LRRC7, SH3RF3, YY1P2, DAB1, GTPBP1, GBP6, MIR5188, UBC, DHX37, CACHD1,
MIR137, MIR2682, SLC35A3, ARL6IP6, SPTB, CDRT15P3, LOC100144595, DDHD1, LINC00943, POLDIP3, WASH2P, MIR5698, GARIN2, PTGFR, BRDT, NFIA, SFI1, ETFRF1, KYAT3, DPYD-AS1, MTF2, NXPH2, UBXN4, C1QA, MIR4684,
EPHA8, ZNF644, HS2ST1, ZBTB40, RNPC3, ITGB6, LDLRAD2, FAR2P1, SYNGR1, ERGIC2, FAR2, DENND5B, WNT4, MIGA1, ADGRL2, RBMS1, ARFGAP3, ACTG1P4, EVI5, IGBP1P1, PDGFD, AMY2B, FGD4, VCAM1, ROR1,
FGFR1OP2, MIR3649, VRTN, SYNDIG1L, GBP4, ABCD4, VSX2, UQCRHL, BHLHE41, SSPN, FBXL14, RASSF8-AS1, MIR4302, ELFN2, TRIOBP, ERICH3, TMEM229B, STEAP3, KCNJ4, LRP2, TUBA3C, OSBPL6, DDT, PLPPR4, TXN2,
AACS, LINC00939, SPEN-AS1, PKP4, LRTM2, ZNF705A, LOC100128554, MIR137HG, SLC71A1, MIR4773-2, MIR4773-1, NMI, TNFAIP6, ARL5A, RBM43, NIFK-AS1, RIF1, RPRM, STAM2, ZNF697, DDAH1, HSD3B1, HAO2, LINC02909, HMOX1,
ARID2, IRAG2, LINC00339, CCDC92, APOL5, PRR14L, MB, CDC42, PALS1, IFFO1, GAPDH, SPSB2, ATN1, MRPL51, SCARNA10, C12orf57, NCAPD2, SPOPL, VAMP1, TOP3B, CD27, TAPBPL, CD27-AS1, PTPN6, MIR200C,
MIR141, RPL13P5, DSTNP2, ENO2, PHB2, SCARNA12, PPM1F, EMG1, FPGT, MIR553, LRRC39, GPR88, LINC01349, FAM90A1, BPIFC, LOC100287010, FAM184B, ABCB11, FAM86FP, C1QC, MIR4253, MGC27382, LRRIQ3, DHCR24, FAM66C,
TANK, LINC00944, SPECC1L, LRRC8D, EXTL2, C12orf71, MED21, TM7SF3, LINC00942, DBT, RTCA, DPH5, RFLNA, EDAR, ADIPOR2, GRK3, MIAT, SRARP, LOC729987, RAP1GAP, NBPF7P, REG4, PHGDH, TRMT13, RAD52,
LY75-CD302, LY75, LOC440117, LINC00622, PLPPR5, ALPL, HSD3B2, KYNU, CLDN5, LINC00895, ZNF664, DNAH10, WARS2, DYRK2, DDI2, NANOG, NANOGNB, SLC25A34, C1RL-AS1, C1RL, RBP5, C1R, CD163, CLSTN3, LPCAT3,
C1S, FBLIM1, DPPA3, APOBEC1, GDF3, ING4, LAG3, PTMS, PLEKHM2, ACRBP, PIANP, TPI1, NOP2, LPAR5, CHD4, SCARNA11, MLF2, LRRC23, TBX15, PLEKHG6, TNFRSF1A, SCNN1A, AGMAT, PEX5, ACSM4,
GARIN6, HENMT1, LRIG3, ZNRF3, OVCH1, DNAJC16, FRRS1, SLC5A1, PEX26, TUBA8, YPEL1, DNAI7, ZRANB3, EEIG2, CPLANE2, LRRC74BNL, ARHGEF19, P2RX6, MANSC4, MRPS35, REP15, CD4, P2RX6P, SLC7A4, SERPIND1,
CTRC, CASP9, POM121L4P, EFHD2, CLCA4, BMAL2, LARGE-AS1, EPHA2, HNMT, CLEC4C, LRRC10, CCT2, MIR3913-2, MIR3913-1, MMADHC, FOXJ2, C3AR1, CLEC4A, POU5F1P3, NECAP1, KIF5C, PACSIN2, LYZ, MIR1279, YEATS4,
CCDC148, SLC30A7, SNX7, LINC00477, TSPY8, TSPY1, TTTY20, S1PR1, TTLL1, CELA2B, RASSF8, GPSM2, TPST2, SEZ6L, ZBTB17, CD163L1, CELA3B, HIC2, CAND1, UFD1, TSPO, CRADD, PRPF38B, MIR548AL, TMEM82,
MCAT, BIK, ZNF384, PALMD, GNB3, GPR162, P3H3, MIR650, DNAJA1P5, CDC14A, MIR920, CIMAP2, KDM5A, MIR301B, MIR130B, GP1BB, SEPTIN5, SEPT5-GP1BB, CDCA3, USP5, CRKL, VPREB1, TMEM51-AS1, DDX11-AS1, GNAT2,
MIR197, PLA2R1, FBXO42, EP300, SNAP29, TRPC6, FAM197Y2, FAM197Y5, BAZ2B, LRRC74B, LLPH, FHAD1, GPR61, DNAJC6, USP48, SYPL2, CYB561D1, ATXN7L2, GNAI3, TMEM191A, CELSR2, PSRC1, PSMA5, SARS1, MYBPHL,
SCARNA2, TMEM167B, TAF13, PARVG, MIR4435-2HG, PGR, RND3, CSRNP3, PLEKHH1, KREMEN1, MIR3612, AIFM3, SPATA42, EPC2, SERHL, CPSF6, DGCR6L, MIR1286, AMPD2, RTN4R, KLHL22, STK38L, LOC100507250, SLC35E3, RAP1B,
SNORA70G, ZEB2-AS1, RRP7A, SCARB1, PRSS23, FBXW4P1, DDTL, TSHB, TSPAN2, SPEN, PNPLA3, RPSAP52, HELB, KCNA5, CABIN1, KCNA1, PLXNC1, PRPF40A, TIGAR, FZD4, OR7E2P, C22orf39, MRPL40, PTHLH, TTLL12,
FNDC7, PARP11, CRYBB2P1, RBFOX2, PRMT8, GSTM5, NBPF3, GSTM3, EPS8L3, VAV3-AS1, COPS7A, EIF4ENIF1, LTBR, TAFA3, RHOC, MOV10, PPM1J, CAPZA1, AKR7A2P1, SLC16A1, LOC643441, TNRC6B, CCDC77, TBX1, SLC16A7,
PTPRB, SLC6A13, MIR648, FLJ41941, APOL2, UBL4B, ALX3, CD9, TMBIM4, PRMT6, THAP7-AS1, DYNC2H1, KLHL42, HSFY1P1, MAB21L3, DAPL1, AMIGO1, SORT1, RTL6, CFAP276, PATJ, TSSK2, ESS2, ELAPOR1, ADORA2A-AS1,
TSPAN11, PKDREJ, GTSE1-DT, CDPF1, TRMU, GTSE1, TTC38, KCNMB4, BEST3, LYPD6, CNOT2, XPOT, ZNF74, TBK1, MIR548Z, MIR548C, PABPC1P2, ZEB2, CPM, NUP107, MDM2, PTGER3, CELA2A, CES5AP1, ZDHHC8BP,
LINC01107, AVPR1A, RXYLT1, RBM44, CHCHD10, C22orf15, MMP11, VPREB3, ZNF70, STAT1, DRICH1, SAMM50, CECR2, ATP6V1E1, SASS6, FMNL2, FGF23, FERRY3, RAD51AP1, KCNA6, GALNT8, NDUFA9, DYRK4, FGF6, LOC100506368,
KICS2, TMEM191C, LINC00507, PPARA, NRAS, CSDE1, SIKE1, MIR4256, SLC2A3, SDF2L1, SLC6A17, RBM15, MIR4761, MIR3198-1, MED15, TMEM51, FUT8, ATP1A1, ATP1A1-AS1, CCDC91, CSF1, BCL2L15, PTPN22, AP4B1-AS1, PHTF1,
STRIP1, AHCYL1, APOL1, EFCAB6-AS1, IRAK3, CTTNBP2NL, TIMM23, CECR3, DAZL, DPH3, OXNAD1, UPK3A, C1QB, SLC22A15, NHLH2, EPHB2, SRP54, MIR4762, TBC1D30, LINC00207, LINC00229, ITPR2, DGCR11, GSC2, WNT7B,
THAP7, LZTR1, GNS, SLC2A11, MIF, MIF-AS1, PRR34-AS1, PRR34, LINC00899, LOC730668, NUP50-DT, KIAA0930, MIR1249, SCARF2, NCOR2, ASB1, IFT54, MZT2B, LOC643387, HES6, PER2, ESPNL, SCLY, LOC151174, KANK4,
RGL4, HDHD5-AS1, MSRB3, LINC02389, FLJ43879, TMEM121B, RSPH14, GNAZ, AGL, MIRLET7A3, MIRLET7B, MIR4763, AKAP3, KCNJ3, CDC45, C12orf56, TMEM135, MIR320B1, IFNG, IL26, SAXO6, IL22, BCAS2, DENND2C, SYCP1,
AMPD1, TRIM33, WNT2B, ST7L, PPIH, KCNA2, KCNA3, PROK1, CYMP, LAMTOR5, MICAL3, DERL3, BID, CD58, CD2, ZFC3H1, THAP2, DCLRE1B, AP4B1, RSBN1, SLC1A7, HMGA2, MIR3714, HIPK1, PLCL2,
COL11A1, RIBC2, SMC1B, VANGL1, ACTN1, TTF2, TRIM45, MIR942, RIMKLA, SPAG17, DGCR5, LINC01465, MIRLET7I, MON2, NPHP1, PDE1A, IGLL1, GLI2, MIR3619, MAN1A2, TEX41, ADA2, KCNA10, LOC100129620, ILKAP,
KLHL30, LEMD3, WIF1, MIR2467, IL17RA, MYO18B, GUSBP11, MIR563, NTF3, ZMYND12, PPCS, CACNB4, CECR7, OLFM3, CIMAP3, LOC284865, LINC00896, STXBP3, CEPT1, DRAM2, LRIF1, CD53, NGF, APOL3, LINC02393,
YDJC, LOC440600, SLC16A4, PTPRR, R3HDM1, FAABTP, TBC1D15, MRS2P2, FGD5-AS1, MRPS25, MAGI3, COL24A1, MPPED1, WDR3, GDAP2, CASQ2, ACVR2A, VTCN1, KRAS, UBE2L3, TMTC1, RASSF3, RAB3IP, CHI3L2, BCAR3,
COMT, MIR185, ORC4, CRACR2A, TSPAN8, WNT5B, TSPY4, TSPY3, MIR4441, ZDHHC8, LOC388849, TRMT2A, RANBP1, MIR3618, OXSM, LINC00692, HDHD5, TWIST2, MIR4269, PARVB, MIR4270, SLCO1C1, NGLY1, HMGCS2, LINC01559,
C6orf58, RNF146, KIAA0408, MTCL3, BCL2L11, DENND2D, YBX1, LOC100129924, SVBP, ERMAP, C1orf50, P3H1, CLDN19, TIMP4, TEAD4, METTL6, SH3BP5-AS1, COL6A4P1, CAPN7, LOC100506314, RSPO3, KLF12, PPIL2, KCNC4, RAB21,
TSPAN9, BCL2L13, ANKRD28, NR2C2, OLFML3, GAB4, PPFIBP1, STX7, NFAM1, DPY19L2, SGO1-AS1, SGO1, PP2D1, NF2, DGCR2, VENTXP7, CERK, PNPLA5, TAAR5, TAAR3P, SNORA33, SNORD101, SNORD100, RPS12, SLC18B1,
LINC00326, TAAR6, TAAR8, NUP50, SATB1, TRHDE-AS1, TENT5C, SULT4A1, MIR1306, RNPEPL1, PP14571, MIR149, NR1D2, TOP2B, MIR4442, LINC00691, UBE2F, COLQ, RAMP1, PTGFRN, MGC16025, ST6GALNAC3, HACL1, CCDC30, WDR77,
OVGP1, C1orf162, ATP5PB, RAP1A, INKA2-AS1, DDX20, LINC01160, QTMAN, ECHDC1, RLF, CAP1, TMCO2, GSTM4, TNNI3K, MIRLET7BHG, ZNF691, EAF1, GPRC5D, MIR614, CCDC116, USP15, TXNRD2, ARHGAP15, RBSN, SHISAL1,
FGD5, PRSS45P, SRGAP1, EPM2AIP1, TAS2R42, SIRAL2, TCF21, LINC01312, ATXN10, RAB5A, GUCA2B, VNN2, VNN3P, ACOXL, NMBR, USP18, DCLK3, MAPK1, ABCA4, TAMM41, TAAR1, TAAR2, TAAR9, MIR4791, LOC574538,
HSPG2, CLCC1, PLA2G6, MKRN2OS, LOC150935, AGXT, MAB21L4, EMP1, DGCR8, SYT6, CAPN10, DUSP28, BCLAF1, MTFR2, TSEN2, UBE2F-SCLY, THRB-AS1, MIR4792, MYO3B, RAB36, LRIG2, MIR4440, CLEC6A, BTD, HYI,
CDC20, MED8, MPL, ELOVL1, HSD3BP4, INKA2, MIR885, LOC200772, COL9A2, ZMPSTE24, PPT1, FPGT-TNNI3K, TIE1, CFAP57, TMEM125, EBNA1BP2, CFAP144, C1orf210, MIR4465, ZNF664-RFLNA, RPL32, SNORA7A, CCDC24, SLC6A9, MIR3662,
CCDC174, LINC00898, TMEM40, VWF, GRIP2, SH3BP5, RPL13AP20, DDX47, APOL4, RRP7BP, TMEM244, RFTN1, TRHDE, CD101, RERGL, FBLN1, PRB3, TAS2R30, EFHB, GUCA2A, VNN1, LOC339862, ARHGAP18, TRANK1, ALG14,
GRAMD4, FRS2, PPM1H, MIR3668, IAPP, MKRN2, PI4KAP2, EOMES, LSM3, XPC, GPR35, GPC1, ADAT2, PEX3, VTA1, FUCA2, BRK1, FANCD2OS, LOC401052, CIDECP1, EMC3, LEPROT, FANCD2, TADA3, ARPC4,
CIDEC, PRRT3-AS1, CRELD1, BRPF1, OGG1, CAMK1, JAGN1, PRRT3, HYMAI, CPNE9, IL17RE, SF3B5, CLEC4E, CLEC4D, AICDA, MFAP5, CAPZA3, MIR3974, PLCZ1, VHL, MFSD2A, SZT2, HDAC11, CACNA2D4, SLC2A1-DT,
GHRLOS, GHRL, LINC00852, KCND3, SMCO3, H2AJ, H4C16, WBP11, TTC28, SMLR1, LINC01010, NKIRAS1, RPL15, TMEM163, ALDH8A1, CITED2, FAM194C, NDUFS5, NHSL1-AS1, CCDC28A, SLC2A12, HMGA1P7, EDN2, RNU6-52P, KLF17,
CHCHD4, CITED4, LINC01277, ARHGAP8, KAT2B, LMNTD1, SKP1P2, PRB4, APRG1, LINC01013, LOC100132735, SUSD5, ZNF684, ZFP69B, SCMH1, SLFNL1, CTPS1, SLFNL1-AS1, SLC35D3, IL22RA2, ARVCF, CAV3, SLCO1A2, LRRC3B, AZI2,
LGR5, CMC1, CYP4F30P, CELSR1, OLIG3, CCN2, FOXJ3, COPS9, SLC2A14, FAM234B, STK25, CTAGE9, OR2A4, ENPP1, OR6B2, OR6B3, PRR21, BRI3BP, MYCL, TRIT1, HEYL, BMP8A, SNORA55, B4GALNT3, LOC285740,
LEPR, LTV1, RPUSD3, IL17RC, ADGRG6, MTMR14, LHFPL4, NINJ2, DGCR6, SLC2A1, NUP210, CCK, LINC00987, PZP2P, PZP, LOC645434, B4GALT2, SEPTIN2, SEC13, MTERF4, ANO7, THEMIS, LINC00606, MACF1, SLC22A13,
C12orf60, OXSR1, PSG9, ARG1, CAND2, UBE2E1, ABRACL, REPS1, KCNH8, LOC100507462, MYB, LOC284395, MIR128-2, EIF1B, SLC25A1, FGD5P1, HIRA, ACVR2B-AS1, RIMKLB, SNORA6, SNORA62, RPSA, PDCD6IP, GOLGA4, CSRNP1,
CCR8, XIRP1, MOBP, UBP1, MED23, PLEKHA5, CLEC1A, CLEC7A, PGBP, KLRC4, SLC6A1-AS1, WDR48, GORASP1, HRH1, STAC, KLRC3, SERHL2, TMPPE, WNT7A, FBXL2, SMAP2, PI4KA, PDCD1, RTP5, LOC100130476,
PHC1, M6PR, A2M-AS1, LINC01252, GPD1L, NHEG1, RTL10, GNB1L, KCNQ4, NFYC-AS1, MIR30C1, MIR30E, CLEC2D, CFC1, OTOS, MIR26A1, WLS, ARTN, LOC100506393, ATP6V0B, MIR4786, ENPP3, MYD88, PDE7B, PPIE,
PBOV1, PLCD1, VILL, PABPC4, GSG1, KDM4A-AS1, KDM4A, LOC153910, ARPC4-TTLL3, TTLL3, TMEM43, STX11, ZC2HC1B, BOK, PHF21B, HDLBP, PPP1R7, AIRIM, EPHA10, CDCA8, RSPO1, DNALI1, GNL2, ATXN7L3B, PERP,
ECT2L, MIR3145, HEBP2, TATDN2, DPP10, LINC00442, GUCY2C, HECA, CLEC9A, CLEC2A, CLEC2B, CLEC12B, CLEC12A, KLRF2, KLRF1, ACVR2B, RHBDL2, TBPL1, TANGO2, LOC100507377, EFCAB6, RPL14, ZNF620, ZNF621, ZNF619,
NEGR1-IT1, HIGD1A, YRDC, C1orf122, MANEAL, MTF1, RAD18, NEU4, LINC00620, TPRXL, AHI1-DT, TTC21A, SAMD3, SLC25A38, MLH1, MIR5581, SNIP1, MEAF6, LRRFIP2, SCUBE1, CYP8B1, KRABD1, XKR3, KLRD1, GABARAPL1,
KLRK1, KLRC4-KLRK1, CD69, SS18L2, ZBTB47, NKTR, ACKR2, OCM, CRTAP, GAL3ST2, TNFAIP3, SSUH2, EXO5, ATG4B, THAP4, DYNC1LI1, CMTM6, LINC00612, ZNF860, IL20RA, LOC374443, RIMS3, DPH2, MIR3201, AQP12B,
AQP12A, ACAA1, NT5C1A, LOC100129138, DLEC1, PPIEL, GPR39, A2M, NEK10, PLAGL1, LIN52, PIK3C2G, AEBP2, LOC150776, THUMPD3-AS1, SETD5, RAB32, KATNBL1P6, SYN3, LINC00312, AKAP7, PLBD1, WDR47, MAGOHB, CLEC1B,
KLRA1P, DNAH7, ENTPD3, HTR7P1, LYZL4, CCR4, FHL3, UTP11, POU3F1, INPP5B, SF3A3, CCDC13-AS1, CCDC13, KLHL40, MANSC1, LOH12CR2, ATF7IP, XCR1, AHI1, CX3CR1
